# Canonical Wnt signaling pathway

Organism: Homo sapiens
Source: Harmonizome dataset PID Pathways
Set type: pathway
Association: protein-pathway associations from curated pathways
Measurement: association by literature curation

The series of molecular signals initiated by binding of a Wnt protein to a frizzled family receptor on the surface of the target cell, followed by propagation of the signal via beta-catenin, and ending with a change in transcription of target genes. In this pathway, the activated receptor signals via downstream effectors that result in the inhibition of beta-catenin phosphorylation, thereby preventing degradation of beta-catenin. Stabilized beta-catenin can then accumulate and travel to the nucleus to trigger changes in transcription of target genes. (Gene Ontology, GO_0060070)

Genes (20):
APC, AXIN1, CAV1, CSNK1G1, CTNNB1, CUL3, DVL1, DVL2, DVL3, FZD5, GSK3A, GSK3B, KLHL12, LRP6, NKD2, PI4K2A, PIP5K1B, PPP2R5A, RANBP3, WNT3A

Link: http://public.ndexbio.org/#/network/9dbe253d-618f-11e5-8ac5-06603eb7f303
